Organism: Caenorhabditis elegans
Source: WormEnrichr library Coexpression Predicted GO Molecular Function 2018
Set type: genes predicted for the term from their co-expression with genes already linked to it

Genes (170):
thoc-2 unc-71 msh-6 pole-1 kin-18 zfr-1 npp-10 depd-5 sep-1 tbc-9 npp-14 phkb-1 cpsf-1 mtr-4 usp-46 clk-2 ubr-1 sinh-1 pgap-1 ZK1127.5 hat-1 cmtr-1 ubq-1 apc-17 dut-1
ceh-44 lat-1 lem-4 mtm-6 cua-1 dcap-2 cpt-1 rrf-3 osm-3 taf-6.2 drp-1 ubr-4 wago-1 dkc-1 smgl-2 dhc-1 efk-1 tbcd-1 pold-1 mtk-1 apc-1 sftb-1 ppfr-4 dhhc-3 eif-2Bepsilon
lex-1 tim-1 mes-1 vps-15 cls-2 dhhc-8 ani-1 glp-1 Y48B6A.10 thum-1 C13B9.2 rha-1 dsh-2 ocrl-1 him-1 gop-1 fzo-1 hpo-11 phkg-1 rha-2 dna-2 rga-4 icp-1 ythc-2 toe-1
F30F8.10 luc-7L3 hmgr-1 ced-9 usp28 nfi-1 nte-1 rde-1 clh-6 cyh-1 arid-1 Y48C3A.20 ima-1 hex-3 tag-151 met-2 pmr-1 phka-1 set-26 Y48B6A.13 cept-2 eel-1 plx-1 nmy-2 par-3
dis-3 atm-1 ama-1 rgr-1 T16G12.6 ari-1.4 vab-1 ufd-3 scc-1 fcho-1 mut-7 gcn-2 xpd-1 tcer-1 R06F6.8 tbck-1 ZK524.4 cyk-3 sin-3 T27F6.6 uba-2 daf-2 hsp-90 pik-1 vps-16
sdc-3 acl-11 mre-11 atl-1 rtel-1 let-716 rme-6 par-4 mep-1 snrp-200 rpoa-2 cbp-1 eif-2A ssl-1 pig-1 aars-2 bmk-1 Y53C12B.1 emb-4 rpom-1 fcd-2 hira-1 imb-2 eri-1 orc-1
W06E11.1 marc-6 zyg-11 figl-1 ptc-1 set-16 trr-1 zyg-9 phf-10 scc-3 prp-8 hmp-2 age-1 exos-9 mdt-17 chl-1 cam-1 ddb-1 let-363 mes-4

Gene set: oxidoreductase activity, acting on paired donors, with incorporation or reduction of molecular oxygen, 2-oxoglutarate as one donor, and incorporation of one atom each of oxygen into both donors (GO:0016706)
